Melkersson-Rosenthal syndrome
Homo sapiens, Enrichr library Rare Diseases AutoRIF Gene Lists

Set type: genes associated with a disease
Resource: https://amp.pharm.mssm.edu/geneshot/

Genes (30):
CIC ITCH POMC MARCO LEPR NOD2 C3 PTGS2 UNC93B1 SERPING1 LAT ANG AVIL HAMP HLA-C AMT CD4 BAD HLA-B BOLL TPO SRI MAL TNF CD68
CD1A HLA-DRB4 KY MARS1 POLE
